Transcription factor: ZNF257 (zinc finger protein 257)
Species: Homo sapiens
Database: ChEA3 tissue library, upper GI
Content: genes co-expressed with the factor in samples of this tissue

Co-expressed genes (300):
BANF2, RP11-122G18.9, NCF1C, RP11-129H15.4, NPM1P51, OR7E106P, SETP11, SUB1P1, CLEC10A, LY86, RP11-2G17.1, RP5-836E8.1, CCL3L3, HSPD1P10, CEACAM4, SPNS3, FYB1, HLA-DMB, HLA-DPB1, RPL27AP8, NLRC4, TRH, PARVG, LILRB3, EVI2A,
RNASE6, CCL3L1, SIGLEC12, RP11-395C3.1, CCL3, RNASET2, IGFLR1, CD86, RGS18, HLA-DQB1, HLA-DMA, IL18RAP, FCER1G, RP11-613M10.9, TYROBP, HCST, TPT1, DOK2, HLA-DRB3, CCL4, CSF1R, PTPRC, RP11-490G8.1, EEF1DP7, RP1-232L22__B.1,
RP11-232L2.1, PKIB, PYROXD1, GAGE1, CST3, PILRA, BIN2, IRF8, CASP1, AIF1, HNRNPA1P42, PNMA5, HLA-DRB1, SETP9, FCGR1A, MS4A7, CD14, BSND, NHEJ1, CTD-2207O23.10, CD300LF, THEMIS2, BMS1P16, HLA-DRB4, CYTIP,
PDCL3, HLA-DPA1, TLR8, CREM, H3C4, MAFB, FLI1, WAS, C3AR1, BATF3, HNRNPCP6, DSTNP2, JAML, FTL, CASS4, RP11-267J23.1, RP3-522P13.2, SOWAHD, SESN1, KCNH5, SYTL3, P2RY6, CD4, ADAM5, RP11-215A21.2,
CCR2, KLF2, RP11-43D4.2, C19orf84, SRGN, MYO1F, TBXAS1, FOLR2, HBEGF, GPR65, RP11-359H3.1, RP11-344H11.5, RP11-809N15.3, OTULINL, ARHGEF6, LY96, IQGAP2, PMAIP1, CSF2RA, TNFSF4, GLRX, AL049794.1, GADD45B, RP11-22C11.1, CH17-8C20.5,
USP15, ATF5, FCMR, CXCR4, MS4A6A, VMO1, C1QA, SMAP2, HLA-DRA, LAPTM5, RPL30P15, FGR, LTC4S, GYG2P1, FAM78A, ITGB2, SUSD3, STK17B, PIK3CG, GLIPR1, ARHGAP9, HSP90AB2P, SERPINB9, TLR7, RP11-477G18.1,
PRMT9, CD300A, HPGDS, SLC40A1, SLC2A14, MAF, RGS16, CD200R1, CXorf38, CPVL, NSRP1P1, SAMSN1, DNAJA4, TBC1D15, CYBB, ICOSLG, OR7E129P, SLC35B2, OR7E121P, TMEM192, RP11-432M8.18, DSN1, RP11-298I3.5, RP11-160H12.3, SAP25,
AP000857.2, RP3-477M7.5, NIFKP1, DDIT4, CD74, AC008759.1, RPL26P31, CD300LB, SLC2A3, RP3-432I18.1, RPS2P1, RUNX3, MRPL35P2, RP11-7F18.1, LILRA1, HRH2, C1QB, BHLHE41, PTP4A3, CD53, RSAD1, CXCL16, RP11-436H11.1, RPSAP41, PREX1,
TGIF1, AC010240.2, RP3-425C14.6, SETP17, CTD-3131K8.1, NPC2, DUSP1, HHEX, SEC14L6, C1QC, DBP, SLC20A1, TFEC, CBFA2T3, CLEC7A, DDX18P1, MNDA, SGK3, LST1, FAM135B, IGHVII-20-3, NACAP8, AC008074.1, KBTBD8, CLNK,
RP11-624L12.1, SYNGR2, RP11-112N19.2, FPR1, TRIB1, LAIR1, ORAI3, SIDT1, CH25H, ADAP2, GBE1, OXSM, NUGGC, RP11-408E1.1, RPL13AP6, RP11-313M3.1, LAMC3, C9orf72, CISD2, TESC, MX2, SIGLEC9, GCA, LYVE1, HES1,
BNIP3P33, HACD4, MPEG1, MPV17L2, P4HA1, FES, SAT1, MS4A4A, ATP2B1, SETP2, RPL7P11, CHCHD7, RASA3, LGMN, CBX4, RUMY2, WDR91, CDC42SE2, RP11-99A14.1, GPR155, SKIC8, KIT, AC005086.1, RP11-157L10.1, WHAMM,
PRSS53, RASGRP2, AOAH, PCDHAC2, RP11-778D9.4, C14orf39, CTD-3088G3.8, BRIP1, RP11-796G6.1, GALNT13, APOBEC3G, EFCAB5, MFSD8, CALHM6, TNFRSF1B, RP13-235E23.1, CYB561A3, USP36, FAM162A, AMPD3, GRK7, IDO2, RP11-123C21.2, PRKCD, RP11-119F7.3
